# intracellular glucose homeostasis

Organism: Candida albicans SC5314
Source: Gene Ontology annotations
Aspect: biological process
Evidence codes: IBA biological aspect of ancestor; IEA electronic annotation

A homeostatic process involved in the maintenance of a steady state level of glucose within a cell.

Genes annotated directly: acts upstream of or within, IEA | involved in, IBA (4):
HXK2 GLK1 HXK1 GLK4

Further genes annotated to more specific terms (9):
CAALFM_C405970WA, GPA2, CSC25, KEL1, SRV2, TPK2, GPR1, CYR1, RAS1

Identifier: GO:0001678
Synonyms: cell glucose homeostasis; cellular glucose homeostasis
Parent terms: is a glucose homeostasis; is a intracellular chemical homeostasis
Child terms with annotated genes: cellular response to glucose stimulus (9)
